ABarpapa
Caenorhabditis elegans, Alliance of Genome Resources curated wild-type expression

embryonic cell

Identifier: WBbt:0006603
Parent terms: is a embryonic cell

Genes expressed here (4):
- ceh-37 (Homeobox domain-containing protein;Homeobox protein ceh-37): (Nematoda Life Stage, in situ reporter) PMID:26024448
- hlh-2 (Helix-loop-helix protein hlh-2): (Nematoda Life Stage, immunohistochemistry) PMID:9187144
- elt-6 (Transcription factor elt-6): (Nematoda Life Stage, in situ reporter) PMID:11532911
- egl-18 (Putative transcription factor egl-18): (Nematoda Life Stage, in situ reporter) PMID:11532911
